Organism: Drosophila melanogaster
Source: FlyEnrichr library GO Biological Process GeneRIF
Set type: genes linked to the term through PubMed papers that mention both

Genes (9):
- Abd-B (Abdominal B)
- AGO2 (Argonaute 2)
- ds (dachsous)
- Lam (Lamin)
- Nup98-96 (Nucleoporin 98-96kD)
- Pc (Polycomb)
- Su(var)205 (Suppressor of variegation 205)
- Ubx (Ultrabithorax)
- z (zeste)

Gene set: gene looping (GO:0090202)
